# C11orf65

Organism: Homo sapiens
Source: miEAA, miRTarBase mature

microRNAs (2):
- hsa-miR-145-5p
- hsa-miR-335-5p
